# catalase activity

Organism: Candida parapsilosis CDC317
Source: Gene Ontology annotations
Aspect: molecular function
Evidence codes: IEA electronic annotation

Catalysis of the reaction: 2 H2O2 = O2 + 2 H2O.

Genes annotated directly (1):
- CPAR2_803850 (catalase): enables, IEA

Identifier: GO:0004096
Synonyms: catalase reaction
Parent terms: is a peroxidase activity
